Organism: Mus musculus
Source: RegNetwork

Targets (12):
Alx4 Cops2 Gli3 Gtf2a1l Meis1 Polr2i Pou6f1 Rnps1 Shh Taf13 Wwp1 Zfp292

Regulator: Hoxd12 (homeobox D12)
